DisGeNET Gene-Disease Associations
Organism: Homo sapiens
Source: Harmonizome
Gene-disease associations sourced from curated repositories, GWAS catalogues, animal models and the scientific literature

CD274, ROS1 (Occult Lung Adenocarcinoma)
CS, VEGFA (Angiomatosis, Bacillary)
POMC (Infection Caused By Malassezia)
FLNB (Congenital Dislocation Of Knee)
DSP (Mucocutaneous Herpes Simplex)
CP, SLC40A1 (Familial Apoceruloplasmin Deficiency)
ATRX (Bridged Palmar Crease)
FLI1, SC5D (Abnormality Of The Thoracic Spine; An abnormality of the thoracic vertebral column. (Human Phenotype Ontology, HP_0100711))
CARD11 (B-Cell Expansion With Nfkb And T-Cell Anergy)
FN1 (Staphylococcal Abscess)
CHRNE (Myasthenia, Familial Infantile, 1)
BDNF, IDO1, REN, SLC6A4 (Chronic Depression)
HDAC6, HSP90AA1 (Steroid Diabetes)
ABCB4, ATP8B1, TNF, VCAM1 (Familial Intrahepatic Cholestasis Of Pregnancy)
CD8A (Cd8 Deficiency, Familial)
CCND1, CDKN2A, ERBB2, ITGAE, NOTCH1, SMUG1 (Laryngeal Squamous Cell Carcinoma Recurrent)
CD36, DCHS1, FAT1, FAT4 (Van Maldergem Wetzburger Verloes Syndrome)
GRN (Deficiency Of Cathepsin D)
APOE, CPAP, CLOCK (Obstructive Sleep Apnea Hypopnea)
COL4A5, COL4A6 (Diffuse Leiomyomatosis)
LIFR (Bent Bone Dysplasia Group)
HAND2 (Chromosome 4Q- Syndrome)
CNGA3, RGS9, RGS9BP (Oligocone Trichromacy)
POLG, PRICKLE2, TWNK (Sensory Ataxic Neuropathy, Dysarthria, And Ophthalmoparesis)
DICER1 (Pituitary Gland Blastoma)
VEGFA (Periodontal Atrophy)
UGT1A1 (Physiological Hyperbilirubinemia (Disorder))
ACOT11 (Drug Withdrawal Syndrome)
IL10, IL6 (Peripheral Spondyloarthritis)
CTLA4, HAVCR1 (Acute Tubulointerstitial Nephritis)
